Organism: Macaca mulatta
Source: Gene Ontology annotations
Aspect: molecular function
Evidence codes: IBA biological aspect of ancestor; IEA electronic annotation

Genes annotated directly (1):
- CLIC5 (chloride intracellular channel 5): enables, IBA

Genes annotated directly: enables, IEA (11):
- SLC1A2 (solute carrier family 1 member 2)
- SLC26A11 (solute carrier family 26 member 11)
- SLC4A1 (solute carrier family 4 member 1)
- SLC4A10 (solute carrier family 4 member 10)
- SLC4A2 (solute carrier family 4 member 2)
- SLC4A3 (solute carrier family 4 member 3)
- SLC4A4 (solute carrier family 4 member 4)
- SLC4A5 (solute carrier family 4 member 5)
- SLC4A7 (solute carrier family 4 member 7)
- SLC4A8 (solute carrier family 4 member 8)
- SLC4A9 (solute carrier family 4 member 9)

Further genes annotated to more specific terms (121):
SLC26A3, SLC5A6, GABRB2, SLC6A12, SLC26A8, P2RX5, SLC1A4, CLIC4, LRRC8B, CLCN3, SLC6A6, SLC12A7, CFTR, CLCA4, SLC26A1, SLC12A5, SLC6A13, SLC6A11, SLC26A10, SLC17A3, GABRD, SLC6A3, SLC18A1, TTYH2, GLRB,
LOC703259, SLC1A1, SLC12A2, CLCN5, SLC26A7, ANO4, BEST4, SLC12A3, SLC6A8, GABRR2, CLCNKB, PANX1, GABRA5, CLCN2, MFSD8, SLC6A18, LRRC8C, SLC26A2, GPR89A, SLC25A14, GABRB3, SLC6A4, SLC6A2, CLIC1, TTYH3,
BEST3, SLC12A4, GABRQ, ANO5, SLC25A27, ANO10, GABRR1, AQP6, LRRC8E, SLC18B1, SLC12A6, SLC12A1, SLC19A1, GABRR3, GABRP, VDAC1, BEST1, TMEM87A, SLC26A9, LRRC8D, ANO1, GABRB1, CLCN6, SLC12A9, SLC26A6,
GABRA3, GLRA1, CLIC2, SLC17A7, CLCN7, TTYH1, CLCA2, CLCA1, ANO6, GABRE, CLCC1, MCOLN1, SLC6A1, LOC715292, VDAC2, CLIC6, ANO8, OCA2, UCP2, GABRA1, CHGB, SLC12A8, TMC4, CLCN4, GLRA2,
CLIC3, ANO7, LRRC8A, GLRA4, SLC5A5, CLCN1, ANO3, LOC100425888, BEST2, SLC26A4, VDAC3, PACC1, SLC26A5, MCOLN3, VWF, GABRG2, GABRA2, GLRA3, SLC39A14, BSND, SLC18A2

GO term: monoatomic anion transmembrane transporter activity
Enables the transfer of a negatively charged ion from one side of a membrane to the other.
Identifier: GO:0008509
Synonyms: anion transporter activity
Parent terms: is a monoatomic ion transmembrane transporter activity
Child terms with annotated genes: monoatomic anion channel activity (86); folate:monoatomic anion antiporter activity (1); chloride transmembrane transporter activity (108); iodide transmembrane transporter activity (5); monoatomic anion:monoatomic cation symporter activity (23); bicarbonate:monoatomic anion antiporter activity (15); fluoride transmembrane transporter activity (1)
